Disease: pontocerebellar hypoplasia type 6
Species: Danio rerio
Database: Alliance of Genome Resources disease annotations
Description: A pontocerebellar hypoplasia that is characterized by olivopontocerebellar hypoplasia and developmental delay, has material basis in autosomal recessive inheritance of mutation in the RARS2 gene.
Identifier: DOID:0060275
Synonyms: fatal infantile encephalopathy with mitochondrial respiratory chain defects; PCH6; RARS2-RELATED CONDITION
Parent terms: is a pontocerebellar hypoplasia
Evidence codes: IEA electronic annotation

Associated genes (1):
- rars2 (arginyl-tRNA synthetase 2, mitochondrial): implicated via orthology, IEA based on MSR1 (Sce), RARS2 (Hsa)
